POLD1-related polyposis and colorectal cancer syndrome
Homo sapiens, GenCC gene-disease validity submissions

Identifier: MONDO:0100351

Genes (1):
- POLD1 (DNA polymerase delta 1, catalytic subunit): definitive (autosomal dominant, ClinGen) PMID:12429860 PMID:19805137; strong (autosomal dominant, PanelApp Australia) PMID:23770608 PMID:28791128
